# RNF2_K562_hg19_1 (part 2 of 2)

Organism: Homo sapiens
Source: Harmonizome dataset ENCODE Transcription Factor Binding Site Profiles
Set type: transcription factor binding site profile
Association: gene-transcription factor binding site profile associations by binding of transcription factor near transcription start site of gene in cell line
Measurement: transcription factor DNA-binding by ChIP-seq

Genes, continued:
SERTAD4-AS1, THNSL1, HPSE2, STXBP1, KRTDAP, PTPN4, ARHGEF17, MYCBPAP, CFDP1, KIF2C, FERMT2, WNT11, MARCHF8, UNC119B, AP1S1, LSM11, FAM178B, NECTIN2, H2AC13, SELENOT, PDE8A, BCKDHA, PALS1, CUL4A, PLOD1,
TRAF3IP2-AS1, NFE2L1, ZDHHC23, ETS2, ZNF487, KLHDC2, ZNF670, NRBP1, SLC3A2, EML2, OSMR, CMTM7, ZNF785, CIMIP5, ABHD14B, TRA2B, EPHX1, PRPH2, RARS1, HDGFL3, NUP37, BRAF, NPAS3, AGAP3, MICOS10,
PARD6G, MRPL39, KIF21A, FIP1L1, GAR1, ID3, BDKRB2, KAT6B, GORAB, AKR1E2, MKRN1, TATDN3, FA2H, ODAD1, CENPM, EID2B, NAGK, EEPD1, MET, HSD11B2, ICOSLG, RHEBL1, VAMP4, CDKL5, SIAH2,
TAF6L, TMEM185B, GCLC, LSS, IARS1, LRPAP1, TPGS2, LYSMD4, TRAPPC3L, MIR3936, BICDL1, COPS6, WEE1, MYOM2, KLHL27, BRD3, RASIP1, ISL2, ACTN1, FTCD, CBX2, ITGB1BP1, LOC100272217, PTS, SBSPON,
EXPH5, KCNQ5, MLLT1, PDE4DIP, BAIAP3, ECE1, TM4SF19, STK25, SAMD5, IFNLR1, WNT3, DLG2, TSKU, FOXD1, GALNT16, TM9SF1, RHPN1, RP1L1, CD38, KCTD5, SNRNP48, ZNRF1, PRICKLE1, GPR161, FAM110A,
HS1BP3, ZBTB16, SLC39A13, SLC2A4RG, HPCAL1, LRRC56, DLG5, ASB13, OCLN, GRHL1, CDC25B, TMBIM6, MIR153-2, MEGF11, B4GALT1, KIF21B, RASA2, KAZALD1, CROCCP2, ARHGAP12, APOM, GLB1L3, NANP, ANKRD63, SERTAD3,
GSTO1, PDE5A, FOSL1, IMPDH1, SIRT1, ZBTB8B, NEURL1B, YPEL4, SH3GLB1, FMC1, APBB1, ITIH4, ANTXR1, MIR4716, BPI, SLC27A6, PTPDC1, LDLRAP1, TMX4, ACVR1B, WASF3, NOL8, THEM6, TMEM170B, ETV7,
CCRL2, HOXC12, NKAIN1, SLC60A1, FANCE, LARGE2, SGIP1, ANKRD33B, MIR4470, SH3PXD2A, FADS1, MAP3K1, PARPBP, VAMP1, BCL2, PGA3, DENND3, ZNF503, ZNF76, CRYL1, EIPR1, JADE2, LOC284648, GFI1, TEX30,
LINC01547, ENTPD8, ICAM4, CRB2, MT1E, HACD3, CISH, PKP1, TENT5C, DHCR24, PDLIM5, BANF1, PPM1K, EPCIP-AS1, TESC, TMED3, CYP39A1, FAM135A, NR4A3, ELAPOR1, WNT10B, RNF217-AS1, NEURL3, TMCO6, MACIR,
NFIL3, DCBLD2, MPZL2, CCN5, SRGAP1, IQSEC2, ABCD3, RASGEF1B, PKD1L2, HLCS, MEIS3, POU2F1, NOTCH2, SOBP, BCO1, CNPY1, BLTP3A, ATP10D, RIMKLA, GPR37L1, PRMT2, DNLZ, TPK1, GSTK1, EEF1AKMT1,
ANKRD26P1, FBXO4, RANBP1, NDUFV3, ADGB, HBEGF, CD55, PODXL2, LYZL4, CHRAC1, ALYREF, TMEM123, CDC45, KSR2, TPST1, AKAP1, TUBGCP3, TSC2, TBATA, CETP, RASSF3, OTOP2, RXRA, HDHD5-AS1, NACC2,
CCR5, ETFA, TMED5, GAS2, DNAJC22, SNTG2, ZNF696, DOCK7, RPL28, ALAD, FLVCR1-DT, PUM1, PLEKHA1, PLEC, TRAM2, ANGPTL4, EMX1, ZBTB5, RGS22, RBBP4, ABHD12B, BCAS4, TCEAL4, ZNF239, HNRNPA1,
ADARB1, TCP11L1, HOTAIR, BRWD3, PEX11A, FAM238C, PPIL2, FAM133B, DNASE1L3, ACBD4, OPTN, SLC38A1, ALX1, ZDBF2, CDHR3, SLCO4A1, UQCR11, RTN4R, CCNL1, POLR3K, NRROS, PAX2, MIR4288, DIPK2A, ASCL3,
AKAP3, PPP1R13L, LINC02693, ARHGDIA, EZR, TAS2R9, GATA2, TRIP13, SPRY4, TSPAN5, CPT1A, ECPAS, CCND2, VASH2, TXLNA, SINHCAF, HDIP1, SCAP, KLF11, SH3BGR, ST7-AS1, OSBPL1A, LMLN, EEIG1, ARFGAP3,
PACSIN3, NFATC1, AMN1, RAD9B, SKA3, PPP1R14D, SMIM7, IRF2BP1, AATF, HUWE1, ACAN, UGP2, WASHC4, ZDHHC8, PARP16, OGG1, PADI4, GLE1, VWA8, C2orf15, LOC100268168, DOLK, FOSB, OTUD1, SIRT5,
SNORA14B, MIR4707, KLF2, URGCP, PRELID2, LNX2, MARCHF3, RAD50, MAPKBP1, APBA1, SLC49A4, GSDME, FUT2BP, TCHP, RBL1, WNT9A, HCFC2, ST7-OT4, EBF1, METTL9, PEG10, MIR622, CCDC184, VEZF1, GFI1B,
TTC9, SGMS2, TRDMT1, UBE2D2, BIN1, ESCO1, ARHGAP10, FICD, DOCK3, LRRC32, REPS2, MAP1LC3B2, MAP7D3, RNF125, SP9, TCF25, MIR4754, SGCB, LINC00467, ZSCAN12, KTN1-AS1, GATA6, ADD1, LOC100507557, HESX1,
ZFHX4, TBC1D4, CCDC180, DCTN2, CBX5, ABCA3, PHF1, NT5DC1, BRCC3, GUCY1B2, PPA1, KRABD3, DRAP1, TRPC1, H2BC13, TPH2, PPP3CC, RBM41, NIPAL1, KCNG4, LOC100499484, CXXC1P1, PSMA8, WDR6, RABGAP1L,
BABAM2, NEBL, SCP2, DGCR6L, PDCL, FOXD2, CSTB, ARVCF, PRDM12, OSBPL8, JKAMP, ZNF551, SF3A2, KPNA7, DDIT4, TMEM62, PLCG2, RNH1, CCDC102A, TMEM74B, DSTYK, MARVELD1, LAGE3, TSHZ3, FAM217B,
MAMLD1, XK, SLC25A17, ATP6V0A2, REX1BD, ZYG11A, NSMCE3, PKN1, ANTKMT, STAG1, BIRC3, ZBTB18, SOX5, PDK3, PRRT3, C1orf122, DBNDD2, SNORD104, HSPA4L, HINT1, SLC46A3, PECR, ATP8B1, TNFAIP6, CD320,
ERCC8, USP11, C1orf53, LOC100288181, HNRNPH1, RPL37, TEAD3, KLF1, CTCFL, KLHL18, AP4S1, ENTREP1, KCNC3, TTLL9, OLIG3, USP9X, C18ORF21, A4GALT, TXNRD2, POGK, FNDC3B, SMIM11, VPS13B, ACAA1, CCT5,
MTMR10, MIR1224, LSM14B, NTNG2, LPIN2, PAGE1, PPM1H, AGTPBP1, MRFAP1, CCDC40, DOK4, ZBTB8A, CLTCL1, PICALM, SEH1L, H3-3A, TEX9, GAREM1, METTL8, CENPH, DDIAS, MIR29A, ACTG1, LOC100288974, PIGV,
OSTM1, PI4K2B, XYLT1, TBC1D24, STX3, TMEM231, PYCR2, ASIC1, ZNF589, MCTP1, DHDDS, NOXA1, APOL3, MSMB, AGO2, FOXO1, MIR4273, RGS10, C21orf91, UBP1, SLC39A1, CCDC110, FOXN3, COLEC12, STIP1,
CLIC4, HEMK2, ATRAID, UGT1A10, NFE2, CASKIN2, CDC37L1, PLEKHB1, TES, SYCP2, RALBP1, SCML4, PIWIL4, TXNDC9, TRIP11, ZNF777, TANC1, PTPN18, SNAI3, RGS16, GOLGA2, AIF1L, TXNDC16, AHCYL2, CHP1,
HMGN1, POU4F1, NR3C2, E2F6, GAS1, MCIDAS, IQGAP2, SLC29A3, TMEM131L, GTPBP3, EXOSC5, EPHA10, CYP2S1, TMEM238, DSG2, RFX8, ADGRB3, UBTD1, HEXA-AS1, SWI5, C11ORF48, NODAL, NTRK1, SLC30A4, SLC25A23,
ADISSP, CDC42EP4, MCOLN3, UAP1L1, KLHDC8A, REPS1, CSRP2, C1orf216, SFT2D2, EGFL7, RNU11, RASSF8, DDX41, F2R, RFTN2, TRIM52, C9orf57, NETO2, POPDC1-AS1, SLC7A6OS, MIR1915HG, SPINK2, KIAA0319, LOC730101, CDKN2AIP,
C16orf89, MYEOV, STX4, POLR1D, RAB5A, POLR1G, GBGT1, QPCT, LCA5L, USP43, MT2A, ABCG4, GCC1, MKRN2, ZP3, SIGLEC6, SYDE2, TNNI3, SRSF10, RCSD1, PACRGL, SLC25A18, TRIB1, GLI1, FARP1,
FNDC3A, ELOA, CHMP1B, TRIM36, NFKB1, SNORD4B, DUSP8, GTPBP2, SARS1, CPLX1, PTMA, SOCS3, MATK, DNM1P35, CIPC, SELENOI, PPM1F, EIF2S3, SPP1, RNF19B, FOXL2, MIR185, SAG, ZMYND19, LDAF1,
PRPF40B, CHRM1, MEAK7, TMEM229B, CTXN1, NTHL1, PROSER2, TM7SF2, KIF26B, CAMK2N2, ASAH1, POLR1B, CISD2, RPIA, TFAP4, ANO8, RPL27A, IFITM1, GPD1L, SEC61A2, FOS, SCRT1, ENDOD1, PTGFRN, PCNX1,
PRSS35, RNF145, OTULINL, EHD4, LAMA5, PPIL6, TSLIG1, PSRC1, XYLB, LINC00339, EML1, NFATC3, DUSP23, AMIGO1, UBR2, MAP2K5, RBM25, MIR4738, SFTPA2, TSLIG3C, FUT8, ZNF747, ZNF35, INPP5F, MIR1-1,
NRIP1, NACA, DNM3, CHMP5, NUP188, RNF138P1, PLXNA3, EXD1, PLD6, OXCT1, PPP1R27, WNT4, CHST4, BARHL1, TRIM68, MYD88, EPS15L1, MIR3651, CFAP58, GYG1, RARB, HS6ST3, CHRNA3, SLC25A30, KCNJ15,
TMEM243, IPMK, SCAF11, ABHD6, FOXL2NB, PGD, AZIN1, ATP11B, TLR5, DENND5A, AIMP2, OGT, RAB11FIP3, TASOR2, NBL1, SBF2, METTL21C, SMAP2, ZNF296, LRRK1, PRKAA1, SLC4A1, PAPPA, CIZ1, ARHGAP17,
FLJ42351, HS3ST3A1, TCAIM, RYBP, BOK-AS1, FAM181B, KIAA0232, TRMO, ZC3H6, TMEM169, HES5, SIX5, KLF5, POMGNT2, MMP15, DCAF11, TMEM87B, MPP3, TMEM181, PIK3R2, SLAIN2, STARD9, TNFRSF1A, TBK1, FRAS1,
MAP10, ZNF32, SLC20A1, SLC25A4, NFYA, BACH2, PDGFB, NUDT17, MIR1908, MAP7, ZNF83, KIAA0087, NDUFAF2, TRUB2, CFAP57, GNAZ, TYRO3, MIR4258, UBTD2, CCN6, EIF4EBP2, ITSN2, IGFBP7, RNF208, POU6F2,
HUNK, MAP3K5, CREG1, TMEM52, GPC3, PIGP, LKAAEAR1, ZFP36L2, L2HGDH, HOXA9, ENC1, SPATS2L, PHYH, PPIF, C8orf58, VXN, HSPE1, MIR4684, CPSF1, SPNS1, MIS18A, GNG7, ACSF3, CDC42EP3, DYNC2I2,
SLC12A2, FANCA, QSOX1, NOTCH1, SNORA16A, GFOD1, SLC31A1, NPDC1, C1orf35, CHPT1, PRKDC, RPS20, ARX, SACM1L, MAP3K8, SHC1, MSH2, S1PR1, PM20D2, UBTF, NRG4, ZNF292, ATP8A1, PLEKHG3, MIR4469,
TRIM32, CASK, GALNT7, EMX2OS, PIK3R3, SETD7, DDAH1, SPECC1, ZNF512, CBFB, GNB1L, TRIP10, SUSD4, CTIF, BPHL, ACBD7, PRMT2IP, SNHG1, DLG3, CACNB3, MYOT, ATL2, MIR4456, HEY1, IFNAR2,
LRP1, ITGB5, SEMA6C, ITGAV, PLD1, HCK, MRC2, ZMYND11, BCOR, MYLK4, DHDH, SYNC, CBS, GADD45G, ZBED5, LINC02897, TNFRSF8, PRNP, EIF1AD, ACVR2A, MECOM, IFT56, MIR4787, SLC7A4, DRG1,
RPS5, SLC25A36, LRRC61, COBL, ADAMTS9-AS2, ABL1, FRZB, GART, MIR142, SMIM24, RAB32, PKP4, OAF, P2RX4, SMG7-AS1, NAB2, PSMA1, TUBGCP4, DPH6, LRP11, RPRML, FGFBP3, FGF9, FN1, CCDC116,
KRTAP10-12, JAZF1-AS1, C3orf80, ADAMTS9, PGAP2, CDK6, JADE3, NT5C, RNF144A, SDE2, TRIM33, CRTAP, LOC728743, DGKZ, MORC2, BCL2L11, ZC3HAV1, LOC389247, CDCA7L, MFSD12, EBNA1BP2, ABCC2, ALDOA, GDE1, ZMIZ1,
SLC35B4, HAUS4, ACADS, TRMT2A, RAB15, CAPRIN1, SPRED2, SSBP4, CAV1, AGRN, PPP1R14B, ITGA3, PITPNC1, ZC3H12A, GJD4, OTUD3, LRIG1, ITPR1, LRP2, PRELID3A, KTN1, TESK2, STON1, PRKD1, SLFN11,
HCAR1, KIF5A, IPO4, RBM38, CMC1, MIRLET7I, MIR4798, IL10RA, AUNIP, SMIM20, PPP1R42, HRK, C15orf40, EPM2A, CPLX4, TMEM51, CITED1, IFT140, COL6A1, XGY2, SGCE, FLNA, CDHR2, ILK, MIR4788,
ATF2, STXBP5, TRIM25, FRG1, EHBP1L1, LGALSL, ZFTRAF1, ADRA2B, CDC14A, SLC45A3, ELOA2, APC2, ASF1A, MTREX, ASAP1, PPARD, ALDH4A1, LRP12, MTRES1, PPP1R37, B3GNT5, FUT4, EGR3, ENTPD3-AS1, CAV2,
EPOR, RFX2, MEAF6, TBC1D5, PPP2R3C, ST3GAL6, STK10, MIR933, S100PBP, YRDC, TMSB4X, SNHG12, UBL3, VPS26C, LRIF1, RTN2, ZNF799, NAAA, TRAPPC10, IGSF3, DNAJC3, AFDN, FBLN2, FOXI3, CFAP184,
YWHAZ, SP3, CRYBG1, RTN4RL2, XKR9, WDR31, HMOX2, LBH, PANX1, TRIM2, PDP1, NFE2L3, SNORD28, NFYB, FAR1, STUB1, TEN1, SNRPD1, NALF1, MRAP2, POLE2, FBXO16, EEF1AKMT3, QTMAN, ENDOG,
ZNF786, DOCK9, GFRA3, SLC66A1, OR52A1, PKD2L2, IFFO2, IGFBPL1, SMIM10, ZMAT3, DAG1, PIEZO1, PRSS23, PTPRS, SNORD123, CDK4, LNPEP, ZNF397, PPP4R1, HAGHL, LINC00410, MRPL40, NXPH4, ROCK2, SETD9,
FST, DAGLB, MATN2, ANKRD46, SLC25A52, GIN1, TMEM165, ALOX5, HERC3, LOC100506023, DEXI, RAD21L1, MIR147B, COMT, HABP4, E2F7, KRTAP10-3, TMEM128, CSKMT, CISD1, MPI, TLCD4-RWDD3, VWA3B, OTX2-AS1, LHX6,
LARP1B, UBE2Q1, RASD2, FAAP100, ACE, EML6, SNORD27, CEP250, R3HCC1, LMBRD2, TTC23L, SLC36A1, GLMN, AKR7A2, FKBP7, NT5C1A, FBXW11, KIF17, ARID3A, ZNF263, RBM33, FAM131B, JUNB, UBE2H, ZNF280B,
SNORD46, AFG3L2, STON1-GTF2A1L, DGKH, MDGA1, ARHGAP5, CMTM4, DHCR7, ZNF438, LRRC2, HNRNPA1P10, PFN4, TMEM268, SLC25A1, CHST14, TMCC2, PPM1G, ZNF84, POLD1, MBTPS1, ELAVL3, CHN2, ZFYVE28, LOC93622, MLXIP,
C10orf71, RAB4A, SNAP29, GEMIN7, CAMSAP2, TRERF1, UQCRC2, RNF168, DYNLT4, MYOF, ANG, CNOT10, SERPINH1, FAM216A, MPZL1, HIRA, UBXN4, MTCP1, LOC646999, GLT8D1, CFL1, PDGFRA, MTFP1, CTNNAL1, RAVER1,
SHC2, AIDA, GCHFR, CLSTN1, TGIF2-RAB5IF, TBC1D15, LHFPL6, MEX3B, ALG1, ID2, SPCS1, TBC1D19, HBP1, UBLCP1, CLOCK, FAM171B, PKP2, RNF2, TEC, AHCYL1, EIF3J, KIRREL2, CIMIP6, RIOK2, CLEC11A,
WHAMM, GORASP2, PAQR8, CD58, TSPAN32, IER5, RPAP2, KDM6A, GNG12, DYNLL2, KCNMB4, CFAP276, DNAJC24, SLC25A10, CHRNA5, SLC6A6, SSBP2, SLC15A3, CCR10, TMEM168, SCARF2, NDUFB2, MRPL36, MED15, COL23A1,
PIERCE1, VPS35, DGCR5, ADAMTSL4, PIP4K2A, SOCS1, ZNF33A, PLK5, NEFH, EIF4EBP1, MALT1, TTLL11, DACH1, RNF126, LDHA, CHEK1, CCDC107, PDF, SYT2, ILRUN, SHC4, SLC28A1, GAD1, OTUD5, DBX1,
ZNF488, BHLHE41, MUC20, SNX25, BAD, SEMG2, PPP1R3B, HOXD13, SCRN2, EGFL6, NUP62, NUDT4, FAM43A, CIITA, HOXA11-AS, LSM14A, PI4KA, TMEM64, GLCCI1, CRPPA, PCLAF, CIBAR1-DT, PTGIS, ADNP, TCFL5,
DNAJC9, TNFRSF1B, HOXA11, CAP1, ATP2A2, BCL7A, POLE3, GTF2H5, ZNF618, VAV1, ZNF608, GALNT6, LINC00239, CEP131, STT3B, MRPS6, DKK4, GNB5, ENKUR, LMOD3, MSANTD4, MMP24, FFAR2, LOC284865, SLC25A27,
STAT4, SOWAHD, H2AZ2, HLA-E, HES4, MAP4, CRELD1, KANSL3, ANKRD28, EFS, MYB, AKT1, RANBP9, FXYD6-FXYD2, COQ8A, DTNBP1, HIPK3, ACTR5, ZNF536, BROX, ACTN2, BBS5, CEP83, KCNS1, RBKS,
CYLD, DENND11, LTK, ANXA2, SCAND2P, PNOC, KRT24, GPR137, FBLN5, BMERB1, STK11, EEF2K, LPGAT1, SLC9A1, MPP2, GCSH, SEPT5-GP1BB, TPP1, FLJ41941, SEPHS1, NUDT8, PDIK1L, DNAH17, RAB9A, LOC400958,
DEPTOR, MAPRE3, NOA1, RPUSD1, USP3, PARN, CMTR2, GATA4, LOC286059, ISG20, UBXN1, NKX3-1, PPP1R2, HK2, MIR9-3, TATDN2, MYL12A, UIMC1, LOC100270746, ZNF436, HOXD8, HAGH, NT5DC3, TM2D2, TTC36,
H3C12, CGN, GARIN1A, TMEM138, ABCC4, SMPDL3A, DEGS1, LINC00114, CHAMP1, DKC1, SFT2D3, PKD2, MAT2A, ABHD5, PSPH, FHOD1, SLC43A1, YDJC, HECTD1, ZBTB45, KCTD20, LIF, CTTN, DDX20, CTDSPL2,
FGFRL1, ABO, TBX5, ZNF398, MED26, SSBP3, LIN9, C2CD4C, UCP1, TSTD2, GPAT3, PLLP, SGMS1, TRIM24, PCMT1, SLC9A3-OT1, PAOX, C9orf43, ATXN7L1, AMIGO2, NDUFS6, TMEM141, SLC25A51, TENT5A, DTWD1,
PPP1R13B, THOC2, PABPC3, ACOT9, COL19A1, TBX1, ABHD17C, ECHDC3, GRPEL1, USP2, SS18, NAA50, TRAF7, CHTF18, ZNF668, CLCN5, DDHD2, TPD52, IDI1, KCNN1, PHF8, SPN, POU3F1, PPP1R9B, RNASE13,
SIK3, NTF4, RFPL3S, ABCB6, NCAPG, CHDH, ABHD14A, RBM12B-AS1, PABPC1, DCBLD1, FTH1, PPP1R1A, PCBP1, RAP2A, GRAMD1C, ITGA9, ARHGAP36, FGF5, PCNA-AS1, FBXO2, UNC45A, POM121L4P, ATP2A1, ZBTB37, ERICH1,
CCN1, ARHGAP4, PRAME, MXI1, STRN3, BMF, ABCG2, RAN, RCOR2, TLE3, USP53, TPRXL, PRTFDC1, PJVK, CALM2, C12orf57, ANKRD29, RDH10, IKZF3, JPH3, CIB4, CRYM, MAPKAPK3, GK, SNORA50C,
KRT222, GCKR, PKM, SLC39A6, TOB2, NUP98, TEN1-CDK3, PI16, MIR4508, HSPA1L, SAMD4A, PGBD2, MSGN1, FRYL, MITF, FCHSD2, ZNF252P, BRWD1, MIR3132, KIFC2, AGR2, KHK, MAST1, RNF19A, VPS29,
ZNF639, CMC4, FZD3, EFNA1, MIR3650, DSCC1, CD8A, SOAT1, CDC40, LINC00111, SAT1, AFF1, IGF2BP2, RNF10, VMO1, CCDC85B, XRCC2, SRF, ANKRD39, MIR1207, ANKRD18DP, PEBP1, LOC153684, SCAI, SLC6A5,
DDX21, LOC100506368, PGAM5, MRPL41, PRDM14, TARBP1, TOM1L1, PAX6, DNAH11, PALD1, RNF183, MIB1, FBXO44, ZCWPW1, PMS2, TAF5L, EDEM2, NNT, SPINT1, TTC21B, RUSC2, VPS13C, ATXN1, TET1, PPAT,
TLE4, PAIP2, NHLRC4, UROD, MANBA, LOC283856, SNORA44, NKTR, NR2F6, CARD19, TPM1, GARS1, ASCL4, PI4KB, FBXO11, SCN8A, PPARGC1B, ULBP2, PHLDA2, ANAPC15, CRAMP1, MLH1, IL13RA1, ARHGAP21, P2RX6,
HNRNPDL, HERC6, SUSD6, TAT, PAXBP1, OXSM, NUP210, CLIP1, ANTXRL, EMBP1, HNRNPU, HID1, DMXL2, MIR3661, TXNDC11, ZNF768, MMS19, MIR3687-1, SLC38A2, ZNF7, LEUTX, F2RL3, CPLANE2, SMARCA1, STPG1,
BLCAP, PCNX4, CDH24, RBM14-RBM4, ICE1, DHRS13, ANXA7, NUP43, LINC00242, ITPRID2, GXYLT1, PAPLN, MORC3, URB2, ASPH, SLC52A2, IL17D, GATA5, RAB2A, GRK1, ADO, ELOVL7, LGALS3, ZNF30, WNT9B,
NUP205, LRP10, RPA2, C4orf36, SKIC3, YAF2, CFAP69, PDE4A, VKORC1, NCBP1, CSPP1, PARD3, PGRMC2, PHLDA1, CKS1B, LOC643770, STK38, ABCC5, IDH3A, PAICS, FASTK, SYPL2, RSRP1, POGLUT3, CLU,
EGR2, DPF3, MIR3714, MADD, PRTG, FCHO2, ADAM19, MTRNR2L10, VRTN, CKLF-CMTM1, PRKCE, RSPO1, MCRIP1, MIR4683, DDB1, FLNC, ESYT2, VSIG10L, ITPKA, TMEM209, TMEM63A, ZDHHC14, NANS, LDLR, SNORA84,
ZNF718, TTC21A, SMAP1, CLTB, CC2D1A, BCAM, KLHL8, CPEB2, DGKE, HECA, KIF15, CD302, MTFR1, COX20, NMRAL1, NIPAL4, THAP7, KDM3A, SLC27A4, FLJ13224, PDX1, RILPL1, BARX1, YBEY, ZNF496,
MARCHF6, AK4, GK5, MRFAP1L1, NFATC2, FAM120B, CMC2, ATAD2B, LAIR1, GFUS, ANKRD19P, PARP1, PLXDC1, ADCK5, TMEM72-AS1, COX18, POFUT4, ERP29, EFCAB13, LIPT2, MIR4322, RSPO2, CKLF, NADK2, TMOD1,
RNF187, EMP3, KLRG2, STOX1, CTDSPL, SNORA11C, USP37, CECR7, LOC100132356, NOL7, MIER3, BCAR3, KCNH2, TNPO2, MIR1469, AIFM3, CAMSAP3, ZNF473, SACS, KIF3C, ZNF546, BICD1, AP3S1, ZNF280D, CEP78,
WHRN, LOC728739, FBXO42, DLEC1, PCDH1, CNPY3, INPP4A, CTPS1, BCO2, ZBTB35, GLI4, FXYD6, TMLHE, FILIP1, PLSCR4, SLC10A3, TKFC, ATM, HTR7, COTL1, PCNT, HES7, KMT2C, SLC25A24, ITPR3,
NGLY1, LOC100133286, POC1B-GALNT4, UBE2D3, GIMAP8, DYRK2, NDC1, LINC00265, DNAJA2, H3P6, SEC16A, CD300LF, CYP8B1, H2AC17, DPPA5, MGA, PLA2G12A, HOXB13, CPEB1, LRRC26, ACCS, WT1, RICTOR, DOCK8-AS1, LINC02909,
TM2D3, FAM151B, COLEC11, HEY2, ZDHHC2, GRIN1, BHMT2, DLX2, JMJD1C, LOC100192426, FOXN4, C3orf70, EPB41L4A, ORC6, B4GALNT3, BMP8A, SMAD1, TGFB1, KLF3, PRPSAP1, TAGLN2, SPATS2, ACTL10, TNIK, ANKRD12,
SH3BGRL3, JUN, ACTR3C, GAS5, SV2B, DYNLT2, KCNK5, SDC4, HELZ, CDCA7, NPC1, NAA40, MME, CMTM3, GRK4, RRAGD, LOC729506, CENPBD1P, RNASEH2A, RBPMS2, EIF4G2, MIR4674, FOXP4, KLHL21, COQ2,
CASP3, SNX33, DOP1A, USP14, RPL11, FOXO4, TUBBP5, CENPS, SDCBP, PLAC9, CYB561, RPS6KA5, ARHGAP26, SMARCC2, TIGD7, TTC9C, GNG11, NAPEPLD, SAT2, MYBPHL, MIR3936HG, TBX3, ADGRF3, SMYD3, ALG8,
MTMR6, ARAP3, RBM7, FUS, SNORD4A, RBM45, CHMP1A, FZD6, LINC00574, ATG16L2, SEPTIN9, IVNS1ABP, SERPIND1, KLC2, HDHD3, ACP7, SCARB2, TUFT1, RMC1, ARSK, MUS81, CLCN2, SLC2A13, THBS4, MIR934,
GPC1, TSPAN33, VDAC2, EGR1, TRIM11, CPSF3, FAHD1, SEMA4C, ARL15, BTG1, PACC1, TBR1, RNF111, BEND6, ARHGAP22, CENPA, LGALS8, P3H1, YPEL5, TRAF4, GNAL, PRORP, DICER1-AS1, DENND2A, HNRNPD,
ARMC8, CLEC2L, MAML1, HNRNPH3, MIR345, ZNF212, COMTD1, SERPINB6, PODN, CRIPT, PKDCC, DDX50, ZDHHC20, ZNF644, ALG3, KIF9, DHRS3, KLF10, SCGB2A1
